Disease: Acne Conglobata
Species: Homo sapiens
Database: Rat Genome Database disease ontology annotations
Description: Severe and chronic form of acne characterized by large, burrowing abscesses associated with disfigurement.
Identifier: DOID:9000843
Synonyms: Acne Conglobatas
Parent terms: is a acne
Evidence codes: IAGP association of genotype and phenotype

Genes annotated directly (1):
- TLR4 (toll like receptor 4): susceptibility, IAGP PMID:22085193
